# orotidine-5'-phosphate decarboxylase activity

Organism: Candida tropicalis MYA-3404
Source: Gene Ontology annotations
Aspect: molecular function
Evidence codes: IEA electronic annotation

Catalysis of the reaction: H+ + orotidine 5'-phosphate = CO2 + UMP.

Genes annotated directly (1):
- URA3 (orotidine-5'-phosphate decarboxylase): enables, IEA

Identifier: GO:0004590
Parent terms: is a carboxy-lyase activity
